congenital hypotonia, epilepsy, developmental delay, and digital anomalies
Homo sapiens, GenCC gene-disease validity submissions

Identifier: MONDO:0032781

Genes (1):
- ATN1 (atrophin 1): moderate (autosomal dominant, Ambry Genetics); moderate (autosomal dominant, Illumina) PMID:19043594 PMID:25519973; strong (autosomal dominant, Labcorp Genetics (formerly Invitae)) PMID:30827498; strong (autosomal dominant, G2P) PMID:30827498; 1 more
